# positive regulation of protein export from nucleus

Organism: Xenopus laevis
Source: Gene Ontology annotations
Aspect: biological process
Evidence codes: ISS sequence or structural similarity

Any process that activates or increases the frequency, rate or extent of directed movement of proteins from the nucleus into the cytoplasm.

Genes annotated directly (1):
- tpr.S (translocated promoter region, nuclear basket protein S homeolog): acts upstream of or within, ISS

Identifier: GO:0046827
Synonyms: positive regulation of protein export from cell nucleus; positive regulation of protein export out of nucleus; positive regulation of protein transport from nucleus to cytoplasm; positive regulation of protein-nucleus export; up regulation of protein export from nucleus; up-regulation of protein export from nucleus
Parent terms: is a positive regulation of nucleocytoplasmic transport; is a regulation of protein export from nucleus; is a positive regulation of intracellular protein transport
Regulates: positively regulates protein export from nucleus
